Autosomal dominant Charcot-Marie-Tooth disease type 2M
Homo sapiens, Orphanet rare diseases and associated genes

A form of axonal Charcot-Marie-Tooth disease, a peripheral motor and sensory neuropathy, characterized by congenital ptosis and early cataract associated to a mildly progressive peripheral neuropathy of variable onset from birth to the 6th decade, pes cavus, reduced to absent ankles tendon reflexes and sometimes neutropenia.

Identifier: ORPHA:228179
Parent terms: is a Autosomal dominant Charcot-Marie-Tooth disease type 2

Associated genes (1):
- DNM2 (dynamin 2): disease-causing germline mutation(s), PMID:18394888 PMID:17636067
